Organism: Homo sapiens
Source: DGIdb

Targets (21):
- GABRB2 (gamma-aminobutyric acid type A receptor subunit beta2): TEND, TdgClinicalTrial
- GABRR3 (gamma-aminobutyric acid type A receptor subunit rho3): TEND, TdgClinicalTrial
- HPGD (15-hydroxyprostaglandin dehydrogenase): DTC
- GABRQ (gamma-aminobutyric acid type A receptor subunit theta): TEND, TdgClinicalTrial
- GABRR2 (gamma-aminobutyric acid type A receptor subunit rho2): TEND, TdgClinicalTrial
- GABRP (gamma-aminobutyric acid type A receptor subunit pi): TEND, TdgClinicalTrial
- GABRR1 (gamma-aminobutyric acid type A receptor subunit rho1): TEND, TdgClinicalTrial
- GABRA6 (gamma-aminobutyric acid type A receptor subunit alpha6): TEND, TdgClinicalTrial
- SCN1A (sodium voltage-gated channel alpha subunit 1): TEND, TdgClinicalTrial
- GABRB3 (gamma-aminobutyric acid type A receptor subunit beta3): TEND, TdgClinicalTrial
- GABRA3 (gamma-aminobutyric acid type A receptor subunit alpha3): TEND, TdgClinicalTrial
- GABRE (gamma-aminobutyric acid type A receptor subunit epsilon): TEND, TdgClinicalTrial
- GABRD (gamma-aminobutyric acid type A receptor subunit delta): TEND, TdgClinicalTrial
- GABRA2 (gamma-aminobutyric acid type A receptor subunit alpha2): TEND, TdgClinicalTrial
- GABRG2 (gamma-aminobutyric acid type A receptor subunit gamma2): TEND, TdgClinicalTrial
- GABRG1 (gamma-aminobutyric acid type A receptor subunit gamma1): TEND, TdgClinicalTrial
- GABRA1 (gamma-aminobutyric acid type A receptor subunit alpha1): TEND, TTD, TdgClinicalTrial
- GABRA4 (gamma-aminobutyric acid type A receptor subunit alpha4): TEND, TdgClinicalTrial
- GABRG3 (gamma-aminobutyric acid type A receptor subunit gamma3): TEND, TdgClinicalTrial
- GABRA5 (gamma-aminobutyric acid type A receptor subunit alpha5): TEND, TdgClinicalTrial
- GABRB1 (gamma-aminobutyric acid type A receptor subunit beta1): TEND, TdgClinicalTrial

Compound: NITRAZEPAM
